Organism: Homo sapiens
Source: HGNC gene groups

Members (2):
- TWF1
- TWF2

Gene group: Twinfilin actin binding protein family (TWF)
Twinfilins are evolutionarily conserved actin-binding proteins initially mischaracterized as tyrosine kinases but later recognized as key regulators of cellular actin dynamics. References: PMID:39765045.
Identifier: HGNC group 3711
Parent terms: subgroup of Actin-depolymerising factor homology domain containing
